# PARVG

Organism: Homo sapiens
Source: miEAA, miRTarBase mature

microRNAs (12):
- hsa-miR-1249-5p
- hsa-miR-30c-5p
- hsa-miR-3622a-3p
- hsa-miR-3622b-3p
- hsa-miR-3665
- hsa-miR-4468
- hsa-miR-4802-5p
- hsa-miR-6515-5p
- hsa-miR-6797-5p
- hsa-miR-6804-3p
- hsa-miR-6805-5p
- hsa-miR-92b-3p
